microRNA set: WNT5A
Species: Homo sapiens
Database: miEAA, NPInter mature

microRNAs (5):
- hsa-miR-335-3p
- hsa-miR-198
- hsa-miR-3145-3p
- hsa-miR-26a-2-3p
- hsa-miR-548c-3p
